# pole plasm RNA localization (GO:0007316)

Organism: Drosophila melanogaster
Source: FlyEnrichr library GO Biological Process GeneRIF
Set type: genes linked to the term through PubMed papers that mention both

Genes (11):
- 34884
- 45949
- EndoB (Endophilin B)
- mira (miranda)
- mon2 (monensin sensitivity 2)
- osk (oskar)
- par-1 (par-1)
- sgg (shaggy)
- slmb (supernumerary limbs)
- tud (tudor)
- vls (valois)
